Organism: Mus musculus
Source: TFLink, small- and large-scale evidence (part 2 of 3)

Targets, continued:
Gm9955, Gm9958, Gm9978, Gm9996, Gmcl1, Gmds, Gmeb1, Gmeb2, Gmfb, Gmfg, Gmnn, Gmpr, Gmpr2, Gmps, Gna12, Gna13, Gnai1, Gnai2, Gnal, Gnao1, Gnaq, Gnas, Gnaz, Gnb1, Gnb1l,
Gnb2, Gnb4, Gne, Gng12, Gng5, Gng7, Gng8, Gngt2, Gnl3, Gnl3l, Gnpat, Gnpnat1, Gnptab, Gnptg, Golga1, Golga2, Golga7, Golgb1, Golim4, Golm1, Golm2, Golph3l, Golt1b, Gon7, Gorab,
Gorasp2, Gosr1, Gosr2, Got1, Got2, Gpaa1, Gpalpp1, Gpam, Gpat3, Gpat4, Gpatch1, Gpatch2, Gpatch2l, Gpatch8, Gpbp1, Gpc1, Gpc2, Gpc4, Gpcpd1, Gpd1l, Gphn, Gphr, Gpi1, Gpld1, Gpm6b,
Gpn1, Gpr107, Gpr108, Gpr132, Gpr135, Gpr137b, Gpr137c, Gpr139, Gpr146, Gpr153, Gpr155, Gpr173, Gpr176, Gpr180, Gpr19, Gpr20, Gpr21, Gpr27, Gpr3, Gpr50, Gpr68, Gpr83, Gpr85, Gpr88, Gprasp3,
Gprc5a, Gprin1, Gps1, Gpsm1, Gpsm2, Gpsm3, Gpt2, Gpx1, Gpx3, Gpx7, Gramd1a, Gramd1b, Gramd2a, Gramd2b, Gramd4, Grb10, Grb14, Grb2, Grcc10, Greb1l, Grep1, Grhl1, Grhl2, Gria2, Gria3,
Grid1, Grid2, Grid2ip, Grik2, Grik3, Grik4, Grin1, Grin2a, Grin2b, Grin3a, Grina, Grip1, Gripap1, Grk3, Grk4, Grk5, Grk6, Grn, Grsf1, Grwd1, Gsap, Gsc, Gsdme, Gse1, Gsk3a,
Gsk3b, Gskip, Gsn, Gspt2, Gsta3, Gsta4, Gstcd, Gstm5, Gsto1, Gsto2, Gstp1, Gstp3, Gsx1, Gtf2a1, Gtf2a2, Gtf2b, Gtf2e1, Gtf2e2, Gtf2f2, Gtf2h1, Gtf2h2, Gtf2h3, Gtf2h4, Gtf2h5, Gtf2i,
Gtf2ird1, Gtf3a, Gtf3c3, Gtf3c4, Gtf3c6, Gtpbp1, Gtpbp10, Gtpbp3, Gtpbp4, Gtpbp6, Gtse1, Gtsf1, Gucd1, Gucy1a2, Gucy1b1, Gucy2e, Guf1, Guk1, Gusb, Gxylt2, Gys1, H13, H1f0, H1f1, H1f2,
H1f3, H1f4, H2-Eb1, H2-K1, H2-Q4, H2-Q6, H2-Q7, H2-T24, H2ac1, H2ac10, H2ac11, H2ac12, H2ac13, H2ac15, H2ac18, H2ac20, H2ac22, H2ac23, H2ac25, H2ac4, H2ac6, H2ac7, H2ac8, H2aj, H2ax,
H2az2, H2bc1, H2bc12, H2bc14, H2bc18, H2bc21, H2bc22, H2bc27, H2bc3, H2bc4, H2bc7, H2bc9, H2bw2, H3-3a, H3c1, H3c2, H4c1, H60b, Hacd1, Hacd2, Hace1, Hacl2, Hadha, Hadhb, Hagh,
Haspin, Hat1, Haus2, Haus3, Haus4, Haus5, Haus6, Haus7, Haus8, Hbp1, Hbs1l, Hcar1, Hccs, Hcfc2, Hck, Hcn1, Hcn3, Hcn4, Hdac1, Hdac4, Hdac6, Hdac9, Hdc, Hddc3, Hdgf,
Hdgfl2, Hdhd2, Hdhd3, Hdlbp, Hdx, Heatr5a, Hebp1, Heca, Hectd3, Hecw2, Heg1, Helb, Hells, Helq, Hemk1, Henmt1, Hepacam2, Herc1, Herc2, Herc3, Herc6, Herpud1, Herpud2, Hes1, Hes6,
Hes7, Hexa, Hexd, Hexim1, Hexim2, Hey2, Heyl, Hfm1, Hgs, Hhat, Hhex, Hibadh, Hibch, Hic2, Hif1a, Hif1an, Hif3a, Hikeshi, Hilpda, Hinfp, Hint1, Hint2, Hint3, Hip1, Hipk1,
Hipk2, Hipk3, Hira, Hirip3, Hist1h2ap, Hivep1, Hivep2, Hivep3, Hjurp, Hk2, Hlcs, Hlf, Hltf, Hlx, Hmbox1, Hmces, Hmcn1, Hmg20a, Hmg20b, Hmga1, Hmgb1, Hmgb2, Hmgb3, Hmgcll1, Hmgcr,
Hmgcs1, Hmgn1, Hmgn2, Hmgn5, Hmgxb4, Hmmr, Hmox1, Hmx1, Hmx3, Hnf1a, Hnrnpa1, Hnrnpa3, Hnrnpab, Hnrnpc, Hnrnpd, Hnrnpdl, Hnrnpf, Hnrnph1, Hnrnph2, Hnrnph3, Hnrnpk, Hnrnpl, Hnrnpll, Hnrnpm, Hnrnpr,
Hnrnpu, Hnrnpul2, Homer1, Homer2, Homer3, Homez, Hook1, Hook3, Hormad1, Hormad2, Hoxa1, Hoxa10, Hoxa5, Hoxa9, Hoxb2, Hoxb4, Hoxb6, Hoxb7, Hoxb9, Hoxc13, Hoxd1, Hoxd3, Hoxd4, Hp1bp3, Hpca,
Hpcal4, Hpf1, Hps1, Hps4, Hps5, Hps6, Hras, Hs2st1, Hs3st2, Hs3st3a1, Hs3st3b1, Hs3st4, Hs6st1, Hs6st2, Hs6st3, Hscb, Hsd17b11, Hsd17b12, Hsd17b14, Hsd17b7, Hsd17b8, Hsf2, Hsf4, Hsf5, Hsp90aa1,
Hsp90ab1, Hsp90b1, Hspa13, Hspa14, Hspa2, Hspa4, Hspa4l, Hspa5, Hspa8, Hspa9, Hspb1, Hspb6, Hspb8, Hspb9, Hspd1, Hspe1, Htatsf1, Htr1f, Htr3a, Htr5b, Htr6, Htr7, Htra1, Htra2, Hus1,
Hus1b, Huwe1, Hvcn1, Hyal2, Hycc1, Hyi, Hykk, Hyou1, Iah1, Iars1, Iars2, Ibtk, Ica1l, Icam1, Ice2, Icmt, Id2, Id4, Ide, Idh1, Idh2, Idh3b, Idh3g, Idi1, Idnk,
Ido1, Ids, Idua, Ier3, Ier3ip1, Ier5, Iffo1, Ifi35, Ifi44, Ifi47, Ifit2, Ifit3b, Ifitm1, Ifitm10, Ifitm3, Ifitm5, Ifnar1, Ifne, Ifrd1, Ift122, Ift140, Ift172, Ift22, Ift25, Ift27,
Ift46, Ift52, Ift88, Igdcc3, Igf2bp1, Igf2bp3, Igf2r, Igfbp2, Igfbp3, Igfbp5, Igfbp6, Igfbp7, Ighmbp2, Igkv2-137, Igkv9-124, Igsf1, Igsf10, Igsf11, Igsf3, Igsf9, Igsf9b, Ik, Ikbip, Ikbkb, Ikzf2,
Ikzf5, Il11ra1, Il13ra1, Il17ra, Il17rd, Il18rap, Il1r1, Il1rap, Il1rapl1, Il20ra, Il23a, Il33, Il3ra, Il4i1, Il6ra, Il6st, Il9, Ildr2, Ilf2, Ilf3, Ilk, Ilrun, Immp1l, Immp2l, Immt,
Imp4, Impact, Impdh1, Impdh2, Ina, Inafm2, Inava, Inca1, Incenp, Ing1, Ing2, Ing3, Ing5, Inhca, Inip, Inka2, Ino80b, Ino80c, Ino80d, Ino80e, Inpp1, Inpp4a, Inpp5a, Inpp5d, Inpp5e,
Inpp5f, Inpp5k, Inppl1, Ins2, Insig1, Insig2, Insm1, Insr, Ints1, Ints10, Ints11, Ints12, Ints13, Ints3, Ints4, Ints5, Ints7, Ints9, Intu, Ip6k1, Ip6k2, Ipcef1, Ipmk, Ipo11, Ipo7,
Ipo8, Ipo9, Ipp, Ippk, Iqce, Iqcg, Iqch, Iqck, Iqgap2, Iqsec1, Iqsec3, Irag2, Irak1bp1, Irak2, Irak3, Irf1, Irf2, Irf2bp1, Irf2bp2, Irf2bpl, Irf6, Irf8, Irf9, Irgm1, Irgq,
Irs2, Irs4, Isca1, Isca2, Iscu, Isg20, Isg20l2, Isl1, Isl2, Ism1, Ism2, Isoc1, Isoc2b, Ist1, Isy1, Isyna1, Itfg2, Itga2, Itga2b, Itga3, Itga6, Itga8, Itga9, Itgb1, Itgb1bp1,
Itgb2, Itgb3, Itgb3bp, Itgb4, Itgb5, Itgbl1, Itm2b, Itpk1, Itpka, Itpkb, Itpr1, Itpr3, Itprid2, Itprip, Itpripl1, Itpripl2, Ivd, Ivns1abp, Izumo1r, Izumo2, Izumo4, Jade1, Jade2, Jade3, Jag1,
Jak1, Jak2, Jak3, Jakmip1, Jam2, Jam3, Jarid2, Jazf1, Jcad, Jdp2, Jmjd1c, Jmjd4, Jmjd6, Josd1, Josd2, Jph1, Jph3, Jph4, Jpt1, Jpt2, Jun, Junb, Jup, Kalrn, Kank2,
Kank3, Kank4, Kansl1, Kansl2, Kansl3, Kantr, Kat14, Kat2b, Kat6a, Kat6b, Kat7, Katna1, Katnal2, Katnb1, Katnbl1, Kazald1, Kazn, Kbtbd11, Kbtbd12, Kbtbd2, Kbtbd3, Kbtbd4, Kbtbd6, Kbtbd7, Kcmf1,
Kcna3, Kcna6, Kcna7, Kcnab2, Kcnab3, Kcnb1, Kcnc2, Kcnc3, Kcnc4, Kcnd1, Kcnd3, Kcng3, Kcnh1, Kcnh2, Kcnh4, Kcnh7, Kcnip1, Kcnip2, Kcnip3, Kcnip4, Kcnj12, Kcnj2, Kcnj4, Kcnj6, Kcnj8,
Kcnk1, Kcnk13, Kcnk2, Kcnk5, Kcnma1, Kcnn1, Kcnn2, Kcnq3, Kcnq4, Kcns1, Kcns2, Kcnt1, Kcnt2, Kctd1, Kctd10, Kctd12, Kctd13, Kctd15, Kctd17, Kctd18, Kctd2, Kctd20, Kctd21, Kctd3, Kctd4,
Kctd5, Kctd6, Kctd7, Kctd9, Kdelr1, Kdelr3, Kdf1, Kdg4, Kdm1a, Kdm1b, Kdm2b, Kdm3b, Kdm4a, Kdm4b, Kdm4c, Kdm4d, Kdm5a, Kdm5b, Kdm5c, Kdm6a, Kdm7a, Kdm8, Kdr, Kdsr, Keap1,
Khdrbs1, Khdrbs2, Khdrbs3, Khk, Khnyn, Khsrp, Kiaa0100, Kiaa1522, Kif11, Kif13a, Kif14, Kif15, Kif16b, Kif17, Kif18a, Kif18b, Kif19a, Kif1b, Kif1c, Kif22, Kif24, Kif28, Kif2a, Kif2c, Kif3a,
Kif3b, Kif3c, Kif5b, Kif7, Kifbp, Kifc1, Kifc2, Kifc3, Kifc5b, Kirrel1, Kiss1r, Kit, Klc1, Klc2, Klf10, Klf11, Klf13, Klf15, Klf16, Klf2, Klf3, Klf5, Klf7, Klf8, Klf9,
Klhdc10, Klhdc2, Klhdc4, Klhdc8a, Klhdc8b, Klhl1, Klhl10, Klhl12, Klhl15, Klhl17, Klhl2, Klhl20, Klhl21, Klhl22, Klhl23, Klhl25, Klhl29, Klhl32, Klhl34, Klhl36, Klhl5, Klhl7, Klhl8, Klhl9, Klk1,
Klk11, Klra17, Klrb1a, Kmt2a, Kmt2b, Kmt2e, Kmt5a, Kmt5b, Kmt5c, Knl1, Knop1, Kntc1, Kpna1, Kpna2, Kpna3, Kpna4, Kpnb1, Kptn, Kras, Krcc1, Kri1, Krit1, Krr1, Krt222, Krt25,
Krt75, Krtap15-1, Krtap31-2, Krtcap2, Krtcap3, Ksr2, Ktn1, Kxd1, Kyat3, L1td1, L3mbtl1, L3mbtl2, L3mbtl3, Lacc1, Lactb, Lactb2, Lag3, Lama1, Lama4, Lamb2, Lamb3, Lamc1, Lamc2, Lamp1, Lamp5,
Lamtor1, Lamtor2, Lamtor3, Lamtor4, Lamtor5, Lancl1, Lancl2, Lancl3, Lap3, Laptm4b, Large1, Larp1, Larp4b, Larp7, Lars2, Las1l, Lasp1, Layn, Lbh, Lbhd2, Lbr, Lca5, Lck, Lclat1, Lcmt1,
Lcmt2, Lcor, Lcorl, Ldah, Ldb1, Ldha, Ldlr, Ldlrad3, Ldlrad4, Ldlrap1, Lef1, Lekr1, Lemd1, Lemd3, Leng8, Leo1, Lepr, Leprot, Leprotl1, Letmd1, Lfng, Lgals3, Lgals7, Lgals8, Lgalsl,
Lgi2, Lgmn, Lgr4, Lhfpl4, Lhfpl5, Lhfpl6, Lhx1, Lhx2, Lhx4, Lias, Lifr, Lig1, Lig4, Lima1, Limd2, Limk1, Limk2, Lims1, Lin28a, Lin37, Lin52, Lin54, Lin7b, Lin9, Lingo1,
Lingo2, Lipe, Liph, Lipt1, Litaf, Lix1, Lix1l, Llgl1, Llgl2, Llph, Lman2, Lmbr1, Lmbrd1, Lmbrd2, Lmcd1, Lmf1, Lmf2, Lmna, Lmnb1, Lmntd1, Lmo1, Lmo2, Lmo4, Lmtk2, Lmtk3,
Lnpep, Lnpk, Lnx2, Lonp1, Lonp2, Lonrf2, Lonrf3, Loxhd1, Lpar1, Lpar6, Lpcat1, Lpcat2, Lpcat3, Lpgat1, Lpin1, Lpo, Lratd1, Lratd2, Lrba, Lrch1, Lrch3, Lrch4, Lrfn1, Lrfn3, Lrfn5,
Lrif1, Lrig2, Lrig3, Lrp1, Lrp10, Lrp11, Lrp12, Lrp2, Lrp2bp, Lrp3, Lrp4, Lrp5, Lrp6, Lrpap1, Lrpprc, Lrrc1, Lrrc14, Lrrc2, Lrrc20, Lrrc24, Lrrc28, Lrrc3, Lrrc31, Lrrc34, Lrrc40,
Lrrc41, Lrrc42, Lrrc43, Lrrc45, Lrrc46, Lrrc49, Lrrc56, Lrrc57, Lrrc59, Lrrc61, Lrrc75a, Lrrc8a, Lrrc8b, Lrrc8d, Lrrc9, Lrrcc1, Lrrfip2, Lrriq1, Lrriq3, Lrriq4, Lrrk1, Lrrn4cl, Lrrtm1, Lrrtm3, Lrsam1,
Lsg1, Lsm10, Lsm11, Lsm12, Lsm14b, Lsm2, Lsm4, Lsm5, Lss, Lta4h, Ltbp1, Ltbp2, Ltbr, Ltn1, Luc7l, Luc7l2, Luc7l3, Lurap1, Lurap1l, Luzp1, Ly6g6e, Ly75, Ly86, Lyar, Lypd10,
Lypd3, Lypd4, Lypd6, Lypd6b, Lypd9, Lypla1, Lypla2, Lyplal1, Lyrm1, Lyrm2, Lyrm7, Lyrm9, Lyset, Lysmd1, Lysmd2, Lysmd3, Lysmd4, Lyst, Lyzl4, Lzic, Lztfl1, Lztr1, Lzts1, Lzts2, Maco1,
Macrod2, Macroh2a1, Macroh2a2, Mad1l1, Mad2l1bp, Mad2l2, Maea, Mael, Maf, Maf1, Mafg, Magea10, Magea9, Mageb16, Mageb18, Maged1, Maged2, Magel2, Magi1, Magi2, Magi3, Magoh, Magohb, Magt1, Maip1,
Malsu1, Mamdc4, Maml1, Maml2, Maml3, Mamstr, Man1a2, Man1b1, Man1c1, Man2a2, Man2b2, Man2c1, Manba, Manea, Manf, Map1b, Map1lc3a, Map1lc3b, Map2k2, Map2k3, Map2k4, Map2k5, Map2k6, Map2k7, Map3k1,
Map3k10, Map3k12, Map3k14, Map3k15, Map3k2, Map3k3, Map3k4, Map3k7, Map3k8, Map4, Map4k3, Map4k4, Map4k5, Map6, Map7, Map7d1, Map7d2, Map9, Mapda, Mapk1, Mapk10, Mapk12, Mapk1ip1, Mapk1ip1l, Mapk3,
Mapk6, Mapk7, Mapk8, Mapk8ip3, Mapk9, Mapkapk2, Mapkapk5, Mapkbp1, Mapre1, Mapre2, Mapt, Marchf10, Marchf11, Marchf2, Marchf3, Marchf4, Marchf5, Marchf6, Marchf7, Marchf8, Marcksl1, Mark1, Mark2, Mars1, Marveld3,
Mas1, Maskbp3, Mast1, Mast2, Mast4, Mastl, Mat1a, Mat2a, Mat2b, Matcap1, Matk, Matr3, Mb21d2, Mbd2, Mbd3, Mbd4, Mbd5, Mbip, Mblac2, Mbnl1, Mbnl2, Mbnl3, Mboat2, Mbtd1, Mbtps1,
Mbtps2, Mc5r, Mcc, Mccc1, Mccc2, Mcee, Mcemp1, Mcf2, Mcf2l, Mcfd2, Mchr1, Mcl1, Mcm10, Mcm2, Mcm3, Mcm3ap, Mcm6, Mcm8, Mcm9, Mcmbp, Mcmdc2, Mcoln1, Mcph1, Mcrs1, Mctp1,
Mcts2, Mcu, Mcur1, Mdc1, Mdga1, Mdga2, Mdh1b, Mdh2, Mdk, Mdm4, Mdn1, Mdp1, Me2, Meaf6, Mecp2, Mecr, Med1, Med10, Med12, Med14, Med16, Med17, Med18, Med19, Med20,
Med21, Med24, Med27, Med28, Med29, Med30, Med31, Med4, Med6, Med7, Med8, Med9, Medag, Mef2a, Mef2c, Mef2d, Megf8, Megf9, Mei1, Meig1, Meiob, Meioc, Meis1, Meis2, Melk,
Memo1, Meox2, Mepce, Mertk, Mesd, Metap1, Metap1d, Metap2, Mettl13, Mettl14, Mettl15, Mettl16, Mettl17, Mettl18, Mettl21a, Mettl22, Mettl23, Mettl25, Mettl25b, Mettl27, Mettl28, Mettl3, Mettl4, Mettl5, Mettl6,
Mettl8, Mettl9, Mex3a, Mex3b, Mex3c, Mfap1a, Mfap1b, Mfap3l, Mfge8, Mfhas1, Mfn1, Mfn2, Mfrp, Mfsd1, Mfsd11, Mfsd12, Mfsd6l, Mfsd8, Mga, Mgarp, Mgat1, Mgat2, Mgat3, Mgat4a, Mgat4b,
Mgat4f, Mgat5b, Mgll, Mgme1, Mia2, Mia3, Mib2, Mical1, Micu1, Mid1ip1, Mid2, Mideas, Midn, Mief1, Mien1, Mier1, Mier2, Mier3, Miga1, Miga2, Miip, Milr1, Mims1, Mindy2, Mindy3,
Mink1, Minpp1, Mios, Mipep, Mipol1, Mis12, Mis18a, Mis18bp1, Misp3, Mitd1, Mix23, Mixl1, Mkks, Mkln1, Mknk1, Mknk2, Mkrn1, Mkrn2, Mkrn3, Mkx, Mlec, Mlf2, Mlh3, Mlip, Mlkl,
Mllt1, Mllt10, Mllt11, Mllt3, Mllt6, Mlst8, Mlxip, Mlycd, Mmaa, Mmab, Mmadhc, Mmd, Mme, Mmgt1, Mmgt2, Mmp11, Mmp14, Mmp16, Mmp17, Mms22l, Mmut, Mnat1, Mnd1, Mndal, Mns1,
Mnt, Moap1, Mob1a, Mob1b, Mob3a, Mob3b, Mob3c, Mob4, Mobp, Mocs1, Mogs, Mon1b, Mon2, Morc1, Morc2b, Morc3, Morc4, Morf4l1, Morf4l2, Morn2, Morn3, Morn4, Morn5, Mospd1, Mospd3,
Mov10, Mpc1, Mpc2, Mphosph10, Mphosph8, Mplkip, Mpnd, Mpp1, Mpp2, Mpped1, Mpped2, Mprip, Mpst, Mpv17l2, Mpz, Mpzl1, Mpzl2, Mpzl3, Mras, Mrc1, Mre11a, Mreg, Mrgbp, Mri1, Mrm2,
Mrm3, Mroh1, Mroh6, Mrpl1, Mrpl10, Mrpl12, Mrpl13, Mrpl14, Mrpl15, Mrpl16, Mrpl17, Mrpl18, Mrpl2, Mrpl20, Mrpl21, Mrpl23, Mrpl27, Mrpl28, Mrpl3, Mrpl30, Mrpl33, Mrpl37, Mrpl38, Mrpl39, Mrpl4,
Mrpl40, Mrpl41, Mrpl43, Mrpl44, Mrpl45, Mrpl48, Mrpl49, Mrpl51, Mrpl52, Mrpl55, Mrpl57, Mrpl58, Mrpl9, Mrps10, Mrps12, Mrps14, Mrps15, Mrps16, Mrps17, Mrps18b, Mrps18c, Mrps2, Mrps21, Mrps23, Mrps24,
Mrps27, Mrps30, Mrps31, Mrps33, Mrps35, Mrps5, Mrps7, Mrrf, Mrs2, Mrtfa, Mrtfb, Mrto4, Ms4a1, Msantd2, Msantd3, Msc, Msh2, Msh3, Msh4, Msh5, Msh6, Msi1, Msi2, Msl1, Msl2,
Msl3l2, Msmo1, Msmp, Msrb2, Mst1r, Msx1, Mt1, Mt2, Mta2, Mta3, Mtarc2, Mtbp, Mtch1, Mtch2, Mtcl1, Mtcl2, Mtcl3, Mterf2, Mterf3, Mterf4, Mtf1, Mtf2, Mtfr1, Mtfr1l, Mtfr2,
Mtg1, Mtg2, Mthfd1, Mthfd1l, Mthfd2, Mthfr, Mtif2, Mtln, Mtm1, Mtmr1, Mtmr10, Mtmr11, Mtmr14, Mtmr2, Mtmr3, Mtmr4, Mtmr6, Mtmr9, Mtnap1, Mtnr1a, Mtor, Mtpn, Mtr, Mtres1, Mtrex,
Mtrf1l, Mtrr, Mtss1, Mtss2, Mttp, Mtus1, Mtus2, Mtx1, Mtx2, Mtx3, Muc1, Mul1, Mus81, Mutyh, Mvb12b, Mvd, Mvk, Mx2, Mxd1, Mxd3, Mxi1, Mxra7, Myadml2, Myb, Mybbp1a,
Mybl2, Mybpc1, Mybpc2, Myc, Mycbp, Mycbp2, Mycl, Mycn, Myef2, Myh10, Myh11, Myh14, Myl10, Myl12a, Myl4, Myl6b, Myl9, Mylip, Mylk, Mylk2, Mylpf, Mymx, Mynn, Myo10, Myo18a,
Myo19, Myo1b, Myo1c, Myo1d, Myo1e, Myo5b, Myo5c, Myo6, Myo9a, Myo9b, Myof, Myot, Mypop, Myrf, Mysm1, Myt1l, Myzap, Mzf1, Mzt1, Mzt2, N4bp2, N4bp2l1, N4bp2l2, Naa11, Naa15,
Naa20, Naa25, Naa30, Naa35, Naa40, Naa60, Nab1, Nab2, Nabp1, Nabp2, Nacc1, Nacc2, Nadk, Nadk2, Nadsyn1, Nae1, Naf1, Naga, Nagk, Naglu, Nagpa, Nalcn, Nanog, Nanos1, Nanos2,
Nanos3, Nanp, Nans, Nap1l1, Nap1l3, Nap1l4, Napg, Narf, Nars1, Nat10, Nat8f1, Nat9, Natd1, Nav2, Naxd, Nbdy, Nbea, Nbeal1, Nbn, Nbr1, Ncam1, Ncam2, Ncapd2, Ncapg, Ncapg2,
Ncaph, Ncaph2, Ncbp1, Ncbp2, Ncbp2as2, Ncbp3, Ncdn, Nceh1, Nck1, Nck2, Nckap1, Nckap5l, Nckipsd, Ncln, Ncoa1, Ncoa2, Ncoa4, Ncoa7, Ncor2, Ncs1, Ncstn, Ndel1, Ndfip2, Ndn, Ndor1,
Ndrg1, Ndrg2, Ndrg3, Ndrg4, Ndst3, Ndufa1, Ndufa10, Ndufa11, Ndufa12, Ndufa13, Ndufa2, Ndufa5, Ndufa9, Ndufab1, Ndufaf1, Ndufaf2, Ndufaf3, Ndufaf4, Ndufaf8, Ndufb11, Ndufb5, Ndufb6, Ndufb8, Ndufb9, Ndufc1,
Ndufs2, Ndufs3, Ndufs6, Ndufs7, Ndufs8, Ndufv2, Ndufv3, Necab1, Necap1, Nectin1, Nectin3, Nedd1, Nedd4, Nedd4l, Nedd8, Nedd9, Nefm, Negr1, Neil2, Neil3, Nek2, Nek4, Nek6, Nek9, Nelfa,
Nelfb, Nelfe, Nell2, Nemp1, Nemp2, Nes, Net1, Neu1, Neurl2, Neurog3, Nexn, Nf1, Nf2, Nfasc, Nfat5, Nfatc2, Nfatc2ip, Nfatc3, Nfe2l1, Nfe2l2, Nfe2l3, Nfia, Nfib, Nfic, Nfix,
Nfkb1, Nfkb2, Nfkbib, Nfkbid, Nfkbie, Nfkbiz, Nfrkb, Nfs1, Nfu1, Nfx1, Nfxl1, Nfya, Nfyb, Nfyc, Ngdn, Ngly1, Nhej1, Nherf1, Nhlrc1, Nhlrc3, Nhp2, Nhs, Nhsl1, Nhsl2, Nicol1,
Nid1, Nid2, Nif3l1, Nin, Ninl, Nipa2, Nipal3, Nipbl, Nipsnap1, Nipsnap2, Nipsnap3b, Nit1, Nit2, Nkain1, Nkap, Nkapd1, Nkapl, Nkd1, Nkd2, Nkiras1, Nkiras2, Nkrf, Nktr, Nkx1-1, Nkx2-2,
Nkx3-1, Nle1, Nlgn2, Nlk, Nlrc3, Nlrc4, Nlrp4a, Nlrp4c, Nlrx1, Nmbr, Nmd3, Nme1, Nme2, Nme3, Nme4, Nme6, Nme8, Nmnat1, Nmnat2, Nmrk1, Nnmt, Nnt, Noa1, Noazfp, Nobox,
Noc2l, Noc3l, Noc4l, Noct, Nod2, Nog, Nol10, Nol11, Nol12, Nol4, Nol4l, Nol6, Nol7, Nol8, Nol9, Nolc1, Nomo1, Nono, Nop14, Nop53, Nop56, Nop58, Nop9, Nopchap1, Nos1,
Nos1ap, Nos2, Nosip, Notch1, Notch3, Notch4, Nova1, Nova2, Nox4, Npas2, Npc1, Npc2, Npcd, Npepl1, Npepps, Npffr1, Nphp1, Nphp4, Nphs2, Npl, Nploc4, Npm1, Npm3, Nppb, Npr1,
Npr2, Nptn, Nptx1, Nptx2, Nptxr, Nqo1, Nqo2, Nr0b1, Nr1d1, Nr1h2, Nr1i2, Nr1i3, Nr2c1, Nr2c2, Nr2f1, Nr2f2, Nr2f6, Nr3c2, Nr4a2, Nr4a3, Nr5a2, Nr6a1, Nradd, Nras, Nrbf2,
Nrcam, Nrdc, Nrep, Nrg1, Nrg4, Nrip1, Nrk, Nrm, Nrros, Nrsn1, Nrtn, Nrxn1, Nrxn2, Nrxn3, Nsa2, Nsd2, Nsd3, Nsdhl, Nsf, Nsfl1c, Nsg1, Nsg2, Nsl1, Nsmaf, Nsmce1,
Nsmce2, Nsmce3, Nsmce4a, Nsun2, Nsun3, Nsun4, Nsun5, Nsun6, Nt5c1a, Nt5c3, Nt5c3b, Nt5dc1, Nt5dc3, Nt5el, Nt5m, Ntan1, Ntaq1, Nthl1, Ntm, Ntmt2, Ntn1, Ntrk2, Nuak1, Nuak2, Nub1,
Nubp1, Nubp2, Nubpl, Nucb1, Nucb2, Nucks1, Nucleolin, Nudc, Nudcd2, Nudt1, Nudt12, Nudt17, Nudt18, Nudt19, Nudt2, Nudt21, Nudt3, Nudt4, Nudt5, Nudt9, Nuf2, Nufip1, Nufip2, Numb, Nup107,
Nup133, Nup153, Nup188, Nup205, Nup210, Nup210l, Nup214, Nup35, Nup37, Nup42, Nup43, Nup54, Nup58, Nup85, Nup88, Nup93, Nupr1, Nus1, Nusap1, Nvl, Nwd2, Nxf1, Nxf2, Nxn, Nxnl2,
Nxpe2, Nxph1, Nxph3, Nxt1, Nxt2, Nyap1, Nyx, Oacyl, Oard1, Oas1g, Oat, Oaz1, Oaz2, Obi1, Ociad1, Ocln, Ocrl, Odad1, Odad3, Odad4, Odc1, Odf2, Odf2l, Odr4, Oga,
Ogdh, Ogdhl, Ogfod1, Ogfod2, Ogfr, Ogfrl1, Ogg1, Ogt, Oip5, Olfm1, Olfm3, Olfml2b, Olig1, Olig3, Olr1, Oma1, Onecut2, Opa1, Opcml, Oplah, Opn3, Oprd1, Or11a4, Or2f1b, Or2i1,
Or2l5, Or2w25, Or52b4i, Or8u8, Orai1, Orai3, Orc2, Orc3, Orc4, Orc5, Orc6, Ormdl1, Ormdl2, Ormdl3, Os9, Osbp, Osbp2, Osbpl11, Osbpl1a, Osbpl2, Osbpl3, Osbpl6, Osbpl7, Osbpl8, Osbpl9,
Oscp1, Oser1, Osgepl1, Osr2, Ost4, Ostc, Ostf1, Ostm1, Otop1, Otp, Otub2, Otud1, Otud3, Otud4, Otud6b, Otud7a, Otud7b, Otulin, Otulinl, Ovol2, Oxld1, Oxnad1, Oxr1, Oxsm, Oxsr1,
P2rx4, P2rx5, P2rx7, P2ry1, P2ry13, P2ry6, P3h4, P3r3urf, P4ha1, P4hb, Pa2g4, Pabir1, Pabir2, Pabpc1, Pabpc4, Pabpc6, Pabpn1, Pacrgl, Pacs1, Pacs2, Pacsin1, Pacsin2, Pacsin3, Padi4, Paf1,
Pafah1b3, Pafah2, Pagr1a, Paip2, Paip2b, Pak1, Pak1ip1, Pak2, Pak4, Pak6, Pakap, Palb2, Pald1, Palld, Palm, Palm3, Pals1, Pals2, Pam, Pam16, Pan2, Pan3, Pank1, Pank2, Panx2,
Papola, Papolb, Papolg, Papss1, Paqr4, Paqr7, Paqr8, Pard3, Pard6b, Parg, Park7, Parl, Parp11, Parp14, Parp2, Parp3, Parp4, Parp6, Parp8, Parpbp, Pars2, Pasd1, Pask, Patj, Patl1,
Patz1, Pax2, Pax5, Pax6, Paxbp1, Pbk, Pbld1, Pbld2, Pbrm1, Pbx1, Pbx2, Pbx4, Pbxip1, Pcbd1, Pcbd2, Pcbp1, Pcbp2, Pcbp3, Pcbp4, Pcca, Pcdh10, Pcdh12, Pcdh15, Pcdh17, Pcdh18,
Pcdh19, Pcdh7, Pcdh9, Pcdha1, Pcdhac1, Pcdhga6, Pcdhgb2, Pcdhgc3, Pcdhgc4, Pcdhgc5, Pced1a, Pcgf1, Pcgf5, Pcgf6, Pcid2, Pcif1, Pclaf, Pcm1, Pcmt1, Pcmtd1, Pcna, Pcnp, Pcnx1, Pcnx2, Pcnx3,
Pcnx4, Pcsk2, Pcsk4, Pcsk5, Pcsk7, Pcx, Pcyox1, Pcyox1l, Pcyt1a, Pdap1, Pdcd11, Pdcd2, Pdcd2l, Pdcd5, Pdcd6ip, Pdcd7, Pdcl, Pdcl3, Pde11a, Pde12, Pde1c, Pde3b, Pde4a, Pde4b, Pde4c,
Pde4d, Pde4dip, Pde6d, Pde7a, Pde8a, Pde8b, Pdgfa, Pdgfb, Pdgfra, Pdhb, Pdia3, Pdia5, Pdia6, Pdk1, Pdk2, Pdk3, Pdlim3, Pdlim4, Pdlim5, Pdlim7, Pdp1, Pdp2, Pdpn, Pdpr, Pdrg1,
Pds5a, Pds5b, Pdss1, Pdss2, Pdxp, Pdzd2, Pdzd4, Pdzd7, Pdzd8, Pdzk1, Pdzrn3, Pdzrn4, Peak1, Pear1, Pebp1, Pecam1, Peds1, Pef1, Peg12, Peg3, Pelp1, Penk, Pepd, Per1, Per2,
Per3, Pet100, Pet117, Pex1, Pex11a, Pex11b, Pex12, Pex14, Pex3, Pex5l, Pex7, Pfas, Pfdn2, Pfdn4, Pfdn5, Pfkfb1, Pfkfb3, Pfkfb4, Pfkp, Pfn1, Pfn2, Pfn4, Pgam1, Pgap1, Pgap2,
Pgap3, Pgap4, Pgbd1, Pgbd5, Pgd, Pgghg, Pgk1, Pgm2l1, Pgm3, Pgp, Pgpep1, Pgpep1l, Pgrmc2, Pgs1, Phactr1, Phactr2, Phactr3, Phactr4, Phax, Phb2, Pheta1, Pheta2, Phf13, Phf14, Phf19,
Phf20l1, Phf21a, Phf24, Phf3, Phf5a, Phf6, Phf7, Phf8, Phgdh, Phip, Phka1, Phkb, Phkg2, Phlda1, Phldb1, Phldb2, Phlpp2, Phospho1, Phox2b, Phpt1, Phtf1, Phtf2, Phyh, Phyhd1, Phyhipl,
Pi15, Pi4k2a, Pi4k2b, Pias2, Pias4, Picalm, Pidd1, Piezo1, Piezo2, Pif1, Pigb, Pigc, Pigh, Pigl, Pigm, Pigo, Pigp, Pigq, Pigr, Pigu, Pigyl, Pih1d1, Pih1d2, Pik3c2a, Pik3c3,
Pik3ca, Pik3cb, Pik3cd, Pik3cg, Pik3ip1, Pik3r1, Pik3r4, Pik3r6, Pikfyve, Pim2, Pim3, Pimreg, Pin1, Pinx1, Pip4k2a, Pip4k2b, Pip4k2c, Pip4p2, Pip5k1b, Pipox, Pisd, Pithd1, Pitpnb, Pitpnc1, Pitpnm2,
Pitrm1, Pitx2, Piwil2, Pja1, Pja2, Pjvk, Pkd2, Pkd2l2, Pkdcc, Pkia, Pkib, Pkm, Pkmyt1, Pkn2, Pkn3, Pknox1, Pknox2, Pkp2, Pkp4, Pla2g10, Pla2g12a, Pla2g6, Pla2g7, Plaa, Plaat1,
Plaat3, Plaat5, Plac8l1, Plag1, Plagl1, Plat, Plaur, Plcb1, Plcb2, Plcb3, Plcb4, Plcd1, Plce1, Plcg2, Plch1, Plcl1, Plcxd1, Plcxd2, Pld2, Pld3, Plec, Plek2, Plekha1, Plekha2, Plekha3,
Plekha4, Plekha5, Plekha6, Plekha7, Plekha8, Plekhb1, Plekhf2, Plekhg1, Plekhg2, Plekhg4, Plekhg5, Plekhh1, Plekhh3, Plekhj1, Plekhm2, Plekhm3, Plekho1, Plekhs1, Plgrkt, Plin2, Plk1, Plk3, Plk4, Pllp, Plod2,
Plp2, Plpp1, Plpp2, Plpp3, Plpp5, Plpp6, Plppr1, Plppr3, Pls1, Pls3, Plscr1, Plxdc1, Plxna1, Plxna2, Plxna3, Plxna4, Plxnb2, Plxnc1, Pm20d1, Pmaip1, Pmepa1, Pmm1, Pmp22, Pmpcb, Pms1,
Pms2, Pnck, Pnkd, Pnldc1, Pnliprp2, Pnma8b, Pnn, Pnp, Pnpla1, Pnpla2, Pnpla3, Pnpla5, Pnpla7, Pnpla8, Pnpo, Pnpt1, Pnrc1, Pnrc2, Poc1b, Poc5, Podn, Podxl2, Pof1b, Pofut2, Poglut1,
Poglut3, Pogz, Pola1, Polb, Pold1, Pold2, Pold3, Pold4, Poldip3, Pole, Pole3, Pole4, Polg, Polg2, Poli, Polm, Poln, Polq, Polr1b, Polr1c, Polr1d, Polr1f, Polr1h, Polr1has, Polr2a,
Polr2b, Polr2c, Polr2d, Polr2e, Polr2h, Polr2i, Polr2j, Polr2k, Polr2l, Polr2m, Polr3a, Polr3b, Polr3c, Polr3d, Polr3e, Polr3f, Polr3g, Polr3gl, Polr3h, Polr3k, Pom121, Pomgnt1, Pomp, Pomt1, Pop1,
Pop4, Pop5, Popdc1, Popdc3, Porcn, Postn, Pot1a, Pou2af3, Pou2f1, Pou2f2, Pou3f3, Pou4f1, Pou5f1, Pou6f1, Pp2d1, Ppa1, Ppa2, Ppan, Ppara, Ppard, Ppargc1b, Ppcs, Ppef2, Ppfia1, Ppfia3,
Ppfibp1, Ppfibp2, Pphln1, Ppia, Ppib, Ppic, Ppid, Ppie, Ppig, Ppil3, Ppil4, Ppil6, Ppip5k1, Ppip5k2, Ppm1a, Ppm1b, Ppm1e, Ppm1f, Ppm1g, Ppm1h, Ppm1j, Ppm1k, Ppm1m, Ppm1n, Ppox,
Ppp1ca, Ppp1cb, Ppp1cc, Ppp1r10, Ppp1r11, Ppp1r12a, Ppp1r12b, Ppp1r12c, Ppp1r13b, Ppp1r14a, Ppp1r14bl, Ppp1r14d, Ppp1r16a, Ppp1r16b, Ppp1r2, Ppp1r35, Ppp1r36, Ppp1r36dn, Ppp1r3b, Ppp1r3c, Ppp1r3d, Ppp1r3e, Ppp1r7, Ppp1r8, Ppp1r9a,
Ppp1r9b, Ppp2r1b, Ppp2r2a, Ppp2r2b, Ppp2r2c, Ppp2r2d, Ppp2r3a, Ppp2r3c, Ppp2r3d, Ppp2r5a, Ppp2r5d, Ppp2r5e, Ppp3ca, Ppp3cb, Ppp3cc, Ppp4c, Ppp4r1, Ppp4r2, Ppp4r3a, Ppp4r4, Ppp5c, Ppp6r3, Pprc1, Ppt1, Ppt2,
Ppwd1, Pradc1, Praf2, Pramel1, Pramel12, Pramel7, Prcp, Prdm1, Prdm10, Prdm11, Prdm12, Prdm14, Prdm15, Prdm4, Prdm5, Prdm9, Prdx1, Prdx2, Prdx4, Prdx5, Prdx6, Prelid1, Prelid2, Prelid3a, Prelid3b,
Prepl, Prex1, Prex2, Prickle1, Prickle2, Prickle4, Prim1, Prim2, Prima1, Primpol, Prkaa1, Prkab1, Prkab2, Prkaca, Prkacb, Prkag1, Prkag2, Prkar1a, Prkar1b, Prkar2a, Prkar2b, Prkca, Prkcb, Prkci, Prkcq,
Prkcsh, Prkcz, Prkd1, Prkd2, Prkd3, Prkg2, Prkra, Prkrip1, Prkx, Prmt2, Prmt3, Prmt5, Prmt6, Prmt8, Prmt9, Prn, Prnp, Prob1, Procr, Prokr2, Prorsd1, Proser1, Proser2, Proser3, Prpf18,
Prpf19, Prpf3, Prpf31, Prpf39, Prpf4, Prpf40a, Prpf40b, Prpf4b, Prpf6, Prpf8, Prph2, Prps1, Prps1l3, Prps2, Prpsap1, Prr11, Prr13, Prr14l, Prr16, Prr23a1, Prr23a2, Prr23a3, Prr29, Prr36, Prr7,
Prrc1, Prrc2a, Prrg2, Prrg4, Prrt3, Prrx2, Prss32, Prss36, Prss48, Prtg, Prtn3, Prx, Psap, Psat1, Psd, Psd3, Psen1, Psenen, Psip1, Pskh1, Psma1, Psma3, Psma4, Psma6, Psma7,
Psma8, Psmb2, Psmb3, Psmb7, Psmb9, Psmc2, Psmc3, Psmc4, Psmc5, Psmd1, Psmd11, Psmd12, Psmd13, Psmd2, Psmd3, Psmd4, Psmd6, Psmd7, Psmd9, Psme3, Psme3ip1, Psmf1, Psmg1, Psmg2, Psmg3,
Psmg4, Psors1c2, Psph, Pstpip1, Pstpip2, Ptbp1, Ptbp2, Ptbp3, Ptcd1, Ptcd2, Ptch1, Ptch2, Ptcra, Ptdss2, Pten, Pter, Ptf1a, Ptges, Ptges2, Ptges3, Ptgfrn, Ptgr2, Pth1r, Pth2, Pthlh,
Ptk2, Ptk2b, Ptk7, Ptma, Ptp4a1, Ptp4a2, Ptp4a3, Ptpa, Ptpdc1, Ptpn1, Ptpn11, Ptpn12, Ptpn13, Ptpn14, Ptpn2, Ptpn21, Ptpn3, Ptpn4, Ptpn6, Ptpn9, Ptpra, Ptprd, Ptprf, Ptprg, Ptprm,
Ptprn2, Ptprr, Ptprs, Ptprz1, Ptrh1, Ptrhd1, Pts, Pttg1, Puf60, Pum1, Pum2, Pura, Purb, Purg, Pus1, Pus10, Pus3, Pus7, Pusl1, Pvr, Pwp1, Pwwp2a, Pwwp3a, Pwwp3b, Pxdc1

Transcription factor: Sall4 (spalt like transcription factor 4)
